# OTUD7B

Organism: Homo sapiens
Source: Harmonizome dataset Pathway Commons Protein-Protein Interactions
Set type: interacting protein
Association: protein-protein associations from low-throughput or high-throughput protein-protein interaction data
Measurement: association by data aggregation

OTU deubiquitinase 7B.  (NCBI Entrez Gene Database, 56957)

Genes (28):
- ACAD9 (acyl-CoA dehydrogenase family member 9)
- CASP10 (caspase 10)
- CASP8 (caspase 8)
- CCDC50 (coiled-coil domain containing 50)
- CFLAR (CASP8 and FADD like apoptosis regulator)
- CUL3 (cullin 3)
- EGFR (epidermal growth factor receptor)
- FADD (Fas associated via death domain)
- HIF1AN (hypoxia inducible factor 1 subunit alpha inhibitor)
- HNF4A (hepatocyte nuclear factor 4 alpha)
- LGR4 (leucine rich repeat containing G protein-coupled receptor 4)
- MSH3 (mutS homolog 3)
- NHERF2 (NHERF family PDZ scaffold protein 2)
- NUP155 (nucleoporin 155)
- PARK7 (Parkinsonism associated deglycase)
- SQSTM1 (sequestosome 1)
- TNFRSF10A (TNF receptor superfamily member 10a)
- TNFRSF10B (TNF receptor superfamily member 10b)
- TNFSF10 (TNF superfamily member 10)
- TNIP2 (TNFAIP3 interacting protein 2)
- TRAF6 (TNF receptor associated factor 6)
- UBB (ubiquitin B)
- UBC (ubiquitin C)
- UBE2S (ubiquitin conjugating enzyme E2 S)
- WWOX (WW domain containing oxidoreductase)
- XPO1 (exportin 1)
- YWHAB (tyrosine 3-monooxygenase/tryptophan 5-monooxygenase activation protein beta)
- ZDHHC17 (zDHHC palmitoyltransferase 17)

Link: http://www.ncbi.nlm.nih.gov/gene/56957
